Set: iiia
Organism: Homo sapiens
Source: Harmonizome dataset GeneRIF Biological Term Annotations
Set type: biological term
Association: gene-biological term associations from literature-supported statements describing functions of genes
Measurement: association by literature curation

Genes (18):
- FCGR3A (Fc gamma receptor IIIa)
- TNF (tumor necrosis factor)
- IL6 (interleukin 6)
- ITGB3 (integrin subunit beta 3)
- IL17A (interleukin 17A)
- NAGLU (N-acetyl-alpha-glucosaminidase)
- RELN (reelin)
- VEGFC (vascular endothelial growth factor C)
- NQO1 (NAD(P)H quinone dehydrogenase 1)
- ITGA2B (integrin subunit alpha 2b)
- PTPRC (protein tyrosine phosphatase receptor type C)
- SYN3 (synapsin III)
- ITGA2 (integrin subunit alpha 2)
- MYO3A (myosin IIIA)
- SGSH (N-sulfoglucosamine sulfohydrolase)
- GNPTAB (N-acetylglucosamine-1-phosphate transferase subunits alpha and beta)
- CELA3A (chymotrypsin like elastase 3A)
- VEGFA (vascular endothelial growth factor A)
